microRNA set: negative regulation of skeletal muscle cell differentiation
Species: Homo sapiens
Database: miEAA, miRPathDB GO Biological process mature

microRNAs (1):
hsa-miR-144-3p
